Gene set: CSF3R
Species: Homo sapiens
Database: Harmonizome dataset Pathway Commons Protein-Protein Interactions
Description: colony stimulating factor 3 receptor (granulocyte). The protein encoded by this gene is the receptor for colony stimulating factor 3, a cytokine that controls the production, differentiation, and function of granulocytes. The encoded protein, which is a member of the family of cytokine receptors, may also function in some cell surface adhesion or recognition processes. Alternatively spliced transcript variants have been described. Mutations in this gene are a cause of Kostmann syndrome, also known as severe congenital neutropenia. [provided by RefSeq, Aug 2010] (NCBI Entrez Gene Database, 1441)
Link: http://www.ncbi.nlm.nih.gov/gene/1441
Set type: interacting protein
Association: protein-protein associations from low-throughput or high-throughput protein-protein interaction data
Measurement: association by data aggregation

Genes (25):
- CISH (cytokine inducible SH2 containing protein)
- CSF2 (colony stimulating factor 2)
- CSF3 (colony stimulating factor 3)
- ELANE (elastase, neutrophil expressed)
- FBXW7 (F-box and WD repeat domain containing 7)
- FTH1 (ferritin heavy chain 1)
- FZR1 (fizzy and cell division cycle 20 related 1)
- GRB2 (growth factor receptor bound protein 2)
- GSK3B (glycogen synthase kinase 3 beta)
- HCK (HCK proto-oncogene, Src family tyrosine kinase)
- INPP5D (inositol polyphosphate-5-phosphatase D)
- JAK1 (Janus kinase 1)
- JAK2 (Janus kinase 2)
- LCK (LCK proto-oncogene, Src family tyrosine kinase)
- LYN (LYN proto-oncogene, Src family tyrosine kinase)
- PLA2G1B (phospholipase A2 group IB)
- PTPN11 (protein tyrosine phosphatase non-receptor type 11)
- SHC1 (SHC adaptor protein 1)
- SOCS3 (suppressor of cytokine signaling 3)
- STAT3 (signal transducer and activator of transcription 3)
- SYK (spleen associated tyrosine kinase)
- UBA52 (ubiquitin A-52 residue ribosomal protein fusion product 1)
- UBC (ubiquitin C)
- WSB1 (WD repeat and SOCS box containing 1)
- WSB2 (WD repeat and SOCS box containing 2)
